spinal cord motor neuron differentiation
Danio rerio, ZFIN single-gene phenotypes, by affected structure or process

The process in which neuroepithelial cells in the ventral neural tube acquire specialized structural and/or functional features of motor neurons. Motor neurons innervate an effector (muscle or glandular) tissue and are responsible for transmission of motor impulses from the brain to the periphery. Differentiation includes the processes involved in commitment of a cell to a specific fate.

Identifier: GO:0021522
Parent terms: is a cell differentiation in spinal cord; is a central nervous system neuron differentiation; part of ventral spinal cord development
Child terms with annotated genes: spinal cord motor neuron cell fate specification (1)
Aspect: biological process

Genes whose perturbation gives this phenotype (12):
- surf1 (SURF1 cytochrome c oxidase assembly factor): (disrupted) zf35Tg + MO1-surf1 ZDB-PUB-070907-25
- clp1 (cleavage factor polyribonucleotide kinase subunit 1): (disrupted) clp1<amc1/amc1> ZDB-PUB-140513-86
- disc1 (DISC1 scaffold protein): (disrupted) WT + MO5-disc1 ZDB-PUB-110901-1
- htr1ab (5-hydroxytryptamine receptor 1A b): (disrupted) nns5Tg + MO1-htr1ab ZDB-PUB-151114-2
- musk (muscle, skeletal, receptor tyrosine kinase): (process quality) musk<te314b/te314b> ZDB-PUB-970210-34
- cox5ab (cytochrome c oxidase subunit 5Ab): (disrupted) zf35Tg + MO1-cox5ab ZDB-PUB-070907-25
- plod3 (procollagen-lysine, 2-oxoglutarate 5-dioxygenase 3): (process quality) plod3<tz290/tz290> ZDB-PUB-970210-34; (process quality) plod3<ts286/ts286> ZDB-PUB-970210-34; (process quality) plod3<tv205a/tv205a> ZDB-PUB-970210-34
- olig2 (oligodendrocyte lineage transcription factor 2): (disrupted) WT + MO1-olig2 ZDB-PUB-020812-2
- dre-mir-26b (microRNA 26b): (disrupted) zf35Tg + MO1-dre-mir-26b ZDB-PUB-120727-23
- mib1 (MIB E3 ubiquitin protein ligase 1): (disrupted) mib1<ta52b/ta52b>; vu12Tg ZDB-PUB-070504-3
- cox5aa (cytochrome c oxidase subunit 5Aa): (disrupted) zf35Tg + MO1-cox5aa ZDB-PUB-070907-25
- racgap1 (Rac GTPase activating protein 1): (arrested) racgap1<ta52a/ta52a> ZDB-PUB-160625-7

Further genes annotated to more specific terms (1):
fzd8a
